Relations of Homo sapiens DIXDC1 in MSigDB transcription factor motif sets, through Pathway Commons

DIXDC1 has its expression controlled by ATP12A; ETS2; FOXD3; FOXJ2; FOXO1; FOXO3; FOXO4; GATA1; LHX3; PAX4; POU2F1; POU3F2; PRRX2; SRF; STAT5A; VSX1.